Compounds and their targets, DrugCentral
Organism: Plasmodium berghei (strain Anka)

acediasulfone: Dihydropteroate synthetase, putative (Q4Z710; pIC50 4.75; unclassified)
dapsone: Dihydropteroate synthetase, putative (Q4Z710; pIC50 4.91; unclassified)
trimethoprim: Bifunctional dihydrofolate reductase-thymidylate synthase (Q27713; pIC50 6.92; enzyme)
